LINC02665
Homo sapiens, Enrichr library lncHUB lncRNA Co-Expression

Set type: genes whose expression correlates most with the named gene across public RNA-seq samples
Resource: https://amp.pharm.mssm.edu/lnchub/

Genes (100):
- ZYG11B (zyg-11 family member B, cell cycle regulator)
- METRNL (meteorin like, glial cell differentiation regulator)
- TUFT1 (tuftelin 1)
- OR1E1 (olfactory receptor family 1 subfamily E member 1)
- TENM3 (teneurin transmembrane protein 3)
- RHCE (Rh blood group CcEe antigens)
- JUN (Jun proto-oncogene, AP-1 transcription factor subunit)
- EBF1 (EBF transcription factor 1)
- TICAM2 (TIR domain containing adaptor molecule 2)
- DEFB130B (defensin beta 130B)
- OMA1 (OMA1 zinc metallopeptidase)
- P4HA2 (prolyl 4-hydroxylase subunit alpha 2)
- ARSI (arylsulfatase family member I)
- GPX8 (glutathione peroxidase 8 (putative))
- ETV3 (ETS variant transcription factor 3)
- TUT4 (terminal uridylyl transferase 4)
- GDF5 (growth differentiation factor 5)
- MMP3 (matrix metallopeptidase 3)
- GDF5-AS1 (GDF5 antisense RNA 1)
- PEX19 (peroxisomal biogenesis factor 19)
- PSMB4 (proteasome 20S subunit beta 4)
- PODN (podocan)
- DAGLB (diacylglycerol lipase beta)
- IL11 (interleukin 11)
- LHB (luteinizing hormone subunit beta)
- CPT2 (carnitine palmitoyltransferase 2)
- CGB1 (chorionic gonadotropin subunit beta 1)
- KTI12 (KTI12 chromatin associated homolog)
- OR10A7 (olfactory receptor family 10 subfamily A member 7)
- PDGFRB (platelet derived growth factor receptor beta)
- ERFE (erythroferrone)
- PSG5 (pregnancy specific beta-1-glycoprotein 5)
- MAGEL2 (MAGE family member L2)
- KRT82 (keratin 82)
- ISLR (immunoglobulin superfamily containing leucine rich repeat)
- CGB2 (chorionic gonadotropin subunit beta 2)
- CC2D1B (coiled-coil and C2 domain containing 1B)
- CLMP (CXADR like cell adhesion molecule)
- JDP2 (Jun dimerization protein 2)
- KRT34 (keratin 34)
- CGB8 (chorionic gonadotropin subunit beta 8)
- EMILIN2 (elastin microfibril interfacer 2)
- ARHGAP22 (Rho GTPase activating protein 22)
- XKR8 (XK related 8)
- EBF2 (EBF transcription factor 2)
- CBLL2 (Cbl proto-oncogene like 2)
- PRPF38A (pre-mRNA processing factor 38A)
- RCN3 (reticulocalbin 3)
- EDIL3 (EGF like and discoidin domains 3)
- KCNK13 (potassium two pore domain channel subfamily K member 13)
- CGB5 (chorionic gonadotropin subunit beta 5)
- KDELR2 (KDEL endoplasmic reticulum protein retention receptor 2)
- LOXL2 (lysyl oxidase like 2)
- ADAMTS2 (ADAM metallopeptidase with thrombospondin type 1 motif 2)
- VKORC1 (vitamin K epoxide reductase complex subunit 1)
- CHSY3 (chondroitin sulfate synthase 3)
- SSC5D (scavenger receptor cysteine rich family member with 5 domains)
- COL13A1 (collagen type XIII alpha 1 chain)
- IL26 (interleukin 26)
- OR12D3 (olfactory receptor family 12 subfamily D member 3)
- KCNK9 (potassium two pore domain channel subfamily K member 9)
- C1orf54 (chromosome 1 open reading frame 54)
- OR7A17 (olfactory receptor family 7 subfamily A member 17)
- TXNDC12 (thioredoxin domain containing 12)
- DEFB130A (defensin beta 130A)
- DAB1 (DAB adaptor protein 1)
- IL1R1 (interleukin 1 receptor type 1)
- CGB7 (chorionic gonadotropin subunit beta 7)
- TARS2 (threonyl-tRNA synthetase 2, mitochondrial)
- OR1A1 (olfactory receptor family 1 subfamily A member 1)
- COL6A2 (collagen type VI alpha 2 chain)
- ECM1 (extracellular matrix protein 1)
- COL1A2 (collagen type I alpha 2 chain)
- KRT37 (keratin 37)
- CGB3 (chorionic gonadotropin subunit beta 3)
- PI4KB (phosphatidylinositol 4-kinase beta)
- OR6C76 (olfactory receptor family 6 subfamily C member 76)
- COPA (coat protein complex I subunit alpha)
- COL5A2 (collagen type V alpha 2 chain)
- PLPP4 (phospholipid phosphatase 4)
- SNX27 (sorting nexin 27)
- ETV3L (ETS variant transcription factor 3 like)
- NCSTN (nicastrin)
- FBN1 (fibrillin 1)
- RAB11FIP5 (RAB11 family interacting protein 5)
- HS3ST3A1 (heparan sulfate-glucosamine 3-sulfotransferase 3A1)
- DCAF8 (DDB1 and CUL4 associated factor 8)
- IGFBP6 (insulin like growth factor binding protein 6)
- SCP2 (sterol carrier protein 2)
- CERCAM (cerebral endothelial cell adhesion molecule)
- COA7 (cytochrome c oxidase assembly factor 7)
- OR8I2 (olfactory receptor family 8 subfamily I member 2)
- COL5A1 (collagen type V alpha 1 chain)
- GLIS3 (GLIS family zinc finger 3)
- ROR2 (ROR family WNT receptor 2)
- PIGM (phosphatidylinositol glycan anchor biosynthesis class M)
- GPX7 (glutathione peroxidase 7)
- CZIB (CXXC motif containing zinc binding protein)
- ADAMTS6 (ADAM metallopeptidase with thrombospondin type 1 motif 6)
- LY6K (lymphocyte antigen 6 family member K)
